Organism: Homo sapiens
Source: miEAA, miRTarBase mature

microRNAs (2):
hsa-miR-18a-3p hsa-miR-335-5p

microRNA set: SRL
